Gene set: erap2
Species: Homo sapiens
Database: Harmonizome dataset GeneRIF Biological Term Annotations
Description: endoplasmic reticulum aminopeptidase 2. Aminopeptidases hydrolyze N-terminal amino acids of proteins or peptide substrates. Major histocompatibility complex (MHC) class I molecules rely on aminopeptidases such as ERAP1 (MIM 606832) and LRAP to trim precursors to antigenic peptides in the endoplasmic reticulum (ER) following cleavage in the cytoplasm by tripeptidyl peptidase II (TPP2; MIM 190470) (Tanioka et al., 2003 [PubMed 12799365]).[supplied by OMIM, Mar 2008] (NCBI Entrez Gene Database, 64167)
Set type: biological term
Association: gene-biological term associations from literature-supported statements describing functions of genes
Measurement: association by literature curation

Genes (7):
EPCAM, ERAP1, ERAP2, HLA-A, HLA-B, MYCN, NFKB1
